# Neoplasms

Organism: Homo sapiens
Source: Enrichr library DisGeNET
Set type: genes associated with a disease
Resource: https://www.disgenet.org

Genes (1235):
SEPTIN9, AANAT, ABCB1, ABCB6, ABCC10, ABL1, ACAD8, ACKR3, ACOT7, ACP3, ACSL5, ACTBL2, ACTG1, ACTG2, ADAM12, ADAM9, ADAR, AFAP1-AS1, AFAP1L2, AFP, AGER, AGR2, AHNAK, AHR, AIM2,
AIP, AJAP1, AKAP4, AKAP9, AKR1B10, AKR1E2, AKT1, AKT2, ALCAM, ALDH1L1, ALK, ALOX5, ALPK2, ANGPTL1, ANKRD36B, ANO1, ANPEP, ANXA1, APC, APEX1, APOBEC3A, APOBEC3B, APOBEC3G, APRT, AQP5,
AR, ARB2A, ARF6, ARHGAP45, ARID1A, ARID1B, ARID2, ARTN, ASIP, ASPG, ASPM, ASPSCR1, ASS1, ATF1, ATF2, ATF4, ATM, ATR, AXL, BAG3, BAP1, BCAT1, BCL2, BCL6, BCOR,
BCR, BDNF, BECN1, BHLHE22, BIN1, BIRC6, BLCAP, BLK, BMI1, BMP2, BMP8B, BMX, BOK, BRAF, BRCA1, BRCA2, BRD2, BRD7, BRIP1, BSG, BTG1, BTK, C1S, CA1, CA12,
CA9, CACNA2D3, CAPN1, CASC2, CASP1, CASP2, CASP6, CASP9, CASR, CAT, CAV1, CBFB, CBLIF, CBLL2, CBS, CBX3, CBX7, CCAT1, CCDC192, CCDC6, CCK, CCL18, CCL2, CCL5, CCN4,
CCN6, CCR10, CCR4, CCR7, CD19, CD200, CD200R1, CD226, CD274, CD276, CD33, CD38, CD44, CD47, CD70, CD80, CD86, CD93, CDC25A, CDC42, CDC73, CDK1, CDK3, CDK4, CDK5,
CDKN1C, CDKN2A, CDKN2B, CDKN2B-AS1, CDO1, CDR1-AS, CDX2, CEACAM1, CEACAM3, CEACAM5, CEACAM7, CEBPB, CETN1, CETN3, CFTR, CHAC2, CHD4, CHD5, CHEK1, CHEK2, CHL1, CHRM3, CHUK, CIC, CIDEC,
CITED2, CKAP4, CLDN18, CLEC14A, CLIC1, CLOCK, CLSTN1, CLU, CMA1, CMPK1, COL11A2, COL13A1, COL1A1, COL4A1, COL5A2, COMT, CORO1A, COX8A, CPS1-IT1, CPT1C, CR2, CREB1, CREBBP, CRIP1, CRIP2,
CRIPTO, CRISPLD2, CRKL, CRLF2, CRNDE, CRYAB, CSF1, CSF1R, CSF2, CSH1, CSH2, CST1, CSTA, CTAG1A, CTAG1B, CTAG2, CTBP2, CTCF, CTLA4, CTNNB1, CTNND1, CTSB, CTSD, CUL1, CX3CL1,
CXCL10, CXCL12, CXCL14, CXCL5, CXCL8, CXCR3, CXCR4, CYGB, CYLD, CYP1A1, CYP1B1, CYP2J2, CYTOR, DAB2IP, DACT1, DACT2, DAP, DCLK1, DCTN4, DDX41, DDX46, DDX53, DECR1, DEK, DEPDC1,
DHODH, DHX15, DHX16, DICER1, DIO3, DKK1, DKK3, DKK4, DLC1, DLK1, DLL4, DMRT3, DNAJC10, DND1, DNMT1, DOCK8, DRD5, DTX1, DUSP22, DUX4, E2F1, ECT2, EDN1, EEF1B2P2, EFNA2,
EFNB2, EGF, EGFL7, EGFR, EGLN2, EGLN3, EGOT, EI24, EIF3I, ELANE, EMC6, EMILIN1, EML4, EMP3, ENDOD1, ENOX2, EPAS1, EPCAM, EPHA2, EPHA4, EPHB2, EPO, ERBB2, ERBB3, ERCC1,
ERCC3, ERCC6, ERN1, ERRFI1, ESCO2, ESM1, ESR1, ESR2, ESRRB, EWSR1, EZH1, EZH2, EZR, F11R, F2RL1, F3, F8, FAM107A, FAM3C, FAP, FAS, FASN, FAT1, FBP1, FBXL2,
FBXW7, FCGR2A, FCGR3A, FCGR3B, FECH, FER1L4, FES, FGD5, FGF16, FGF19, FGF2, FGF23, FGF9, FGFR1, FGFR2, FGFR3, FGFR4, FHL5, FIP1L1, FLCN, FLG, FLI1, FLT3, FOLH1, FOLR1,
FOXA2, FOXI1, FOXK1, FOXM1, FOXO1, FOXP3, FSD1, FSD1L, FUS, FYN, FZD4, GAB2, GAB3, GABPA, GAL, GAPDH, GAS5, GATA2, GATA6, GATAD2A, GDE1, GDF11, GDNF, GFAP, GFOD3P,
GGH, GGNBP2, GGTLC1, GH1, GHET1, GHSR, GJA1, GJB1, GLCE, GLI1, GLO1, GLP1R, GLS, GMNN, GNAQ, GNAS, GOLPH3, GOT1, GPC3, GPR55, GPX1, GPX3, GRHL2, GRIK3, GRN,
GRP, GSN, GSTO1, GSTT1, GTF2H1, HAGLR, HAVCR2, HAX1, HCK, HDAC6, HDAC9, HES1, HGF, HIF1A, HK2, HLA-A, HLA-C, HLA-E, HLA-G, HMBOX1, HMGA1, HMGA2, HMGB1, HMOX1, HNRNPK,
HNRNPM, HOXA11, HOXA5, HOXD8, HPSE, HRAS, HRNR, HSD17B7, HSF1, HSP90AA1, HSPA2, HSPA4, HSPA5, HSPA9, HSPB1, HSPB2, HSPB3, HUWE1, ICMT, ICOS, ID1, IDH1, IDH2, IDO1, IFI27,
IFNA1, IFNA13, IFNB1, IFNG, IGF1, IGF1R, IGF2, IGF2BP2, IGFBP3, IGFBP7, IKBKE, IKBKG, IKZF1, IL10, IL15, IL17A, IL17C, IL17D, IL18, IL1B, IL2, IL22, IL24, IL2RA, IL33,
IL34, IL4, IL6, IL6R, IL7, ILK, ING5, INHA, INO80, INPP4B, INSR, INTS6, IQGAP1, IRF4, IRF8, ISG20, ITGA3, ITGA6, ITGB3BP, ITK, ITPKA, ITPR3, ITPRID2, JAG1, JAK2,
JARID2, JPT1, KANK1, KAT2B, KAT5, KCNH1, KCNH2, KCNMA1, KCNQ1, KDM1A, KDM6A, KDM7A-DT, KDR, KHDRBS1, KIDINS220, KIF14, KIF1B, KIT, KL, KLF10, KLF4, KLF9, KLK13, KLK14, KLRC4-KLRK1,
KLRK1, KRAS, KRT17, KRT20, KRT36, LACTB, LAG3, LAMC2, LATS1, LCN2, LDLR, LEP, LGALS3, LGALS4, LGALS9, LGMN, LGR5, LIG4, LILRB1, LIN28A, LIN28B, LINC-PINT, LINC-ROR, LINC00161, LINC00328,
LINC00473, LINC00589, LINC01194, LMO1, LOC102724197, LOC102724560, LOC110806263, LOXL2, LRP1, LSR, LTBR, LTF, LZTS2, MACC1, MAGEA3, MAGEC2, MALAT1, MAP2K1, MAP2K4, MAP2K7, MAPK1, MAPK3, MAPK8, MAPK8IP2, MC1R,
MCAM, MCAT, MCM7, MCTS1, MDK, MDM2, MED12, MEF2A, MEG3, MEGF10, MEIS1, MEN1, MET, MFAP1, MFGE8, MGMT, MIA, MICA, MICB, MIR106A, MIR107, MIR1202, MIR122, MIR1236, MIR1246,
MIR1247, MIR125A, MIR126, MIR127, MIR1297, MIR130A, MIR132, MIR133B, MIR134, MIR137, MIR139, MIR140, MIR141, MIR142, MIR143, MIR144, MIR145, MIR146A, MIR146B, MIR148A, MIR149, MIR150, MIR152, MIR154, MIR155,
MIR15A, MIR15B, MIR17HG, MIR183, MIR186, MIR187, MIR188, MIR191, MIR193A, MIR193B, MIR195, MIR199A1, MIR199A2, MIR199B, MIR19A, MIR19B1, MIR200C, MIR202, MIR203A, MIR204, MIR205, MIR21, MIR210, MIR211, MIR212,
MIR215, MIR216A, MIR217, MIR219A1, MIR22, MIR221, MIR223, MIR23A, MIR23B, MIR25, MIR26B, MIR27B, MIR28, MIR296, MIR29A, MIR29C, MIR302D, MIR30A, MIR30B, MIR30D, MIR30E, MIR31, MIR320A, MIR330, MIR338,
MIR340, MIR34A, MIR34C, MIR363, MIR370, MIR372, MIR373, MIR377, MIR379, MIR411, MIR424, MIR429, MIR448, MIR4484, MIR451A, MIR454, MIR455, MIR4728, MIR483, MIR485, MIR486-1, MIR489, MIR495, MIR497, MIR500A,
MIR504, MIR505, MIR509-1, MIR509-3, MIR511, MIR518B, MIR525, MIR542, MIR543, MIR557, MIR577, MIR585, MIR592, MIR598, MIR608, MIR613, MIR615, MIR661, MIR7-1, MIR7-2, MIR7-3, MIR744, MIR802, MIR874, MIR92B,
MIR938, MIR940, MIR944, MIR96, MIR98, MITF, MLH1, MMP14, MMP3, MMP7, MMP8, MMP9, MMRN1, MOK, MPRIP, MR1, MRC1, MS4A1, MSC, MSH2, MSH3, MSLN, MSMB, MT-CO2, MT1A,
MT1B, MT1E, MT1F, MT1G, MT1H, MT1IP, MT1JP, MT1L, MT1M, MT1X, MTAP, MTCO2P12, MTDH, MTNR1A, MTOR, MTUS1, MUC1, MUC16, MUL1, MYBL2, MYC, MYCN, MYD88, MYOZ2, NACC1,
NANOG, NAT1, NAT8B, NBR1, NCAM1, NCAPG2, NDC80, NDRG1, NDRG2, NDUFA13, NEAT1, NEBL, NECTIN4, NEDD4, NELFE, NES, NET1, NF1, NF2, NFATC2, NFE2L2, NFIB, NGB, NIPAL1, NKX3-1,
NMI, NMU, NOP53, NOS2, NOS3, NOTCH1, NOTCH2, NOX4, NOX5, NPM1, NQO1, NR4A1, NRAS, NRG1, NSD2, NT5E, NTRK1, NTRK3, NTSR1, NUP62, OCIAD2, OCLN, OGDH, OGG1, OPRK1,
OSGIN1, PADI2, PALB2, PARP1, PAX3, PAX8, PBK, PBRM1, PCA3, PCAT1, PCAT7, PCDH17, PCDH18, PCK2, PCM1, PCNA, PDCD1, PDCD1LG2, PDCD4, PDCD6, PDGFRA, PDGFRB, PDIA3, PDK1, PDK4,
PDLIM5, PDPN, PDXP, PEAK1, PER2, PERP, PGBD5, PGK1, PGR, PHB1, PHLPP2, PHOX2B, PIK3CA, PIK3CB, PIK3CD, PIK3CG, PIK3R1, PIM2, PIN1, PINX1, PIWIL2, PKM, PKP4, PLAAT4, PLAC1,
PLAU, PLAUR, PLEKHS1, PLG, PLK1, PMS2, PNO1, POLA1, POLD1, POLE, PON2, POSTN, POTEKP, POTEM, PPARA, PPARG, PPFIBP2, PPP1R13L, PPP2CB, PPRC1, PRAME, PRAP1, PRDM1, PRDM2, PRF1,
PRG4, PRKCA, PRKN, PRNP, PROM1, PRPF40A, PRSS50, PRSS8, PSG2, PSMB4, PTBP1, PTCH1, PTCH2, PTEN, PTENP1, PTGDS, PTGES, PTGS2, PTK2, PTN, PTPA, PTPN11, PTPN14, PTPN5, PTPN6,
PTPN9, PTPRJ, PTPRU, PTTG1, PVR, PVT1, PYCARD, RAB10, RAB11FIP1, RAC1, RAD51C, RAD52, RAD54B, RAF1, RALBP1, RARB, RARRES2, RASSF1, RASSF10, RASSF6, RB1, RBFOX3, RBMS3, RBX1, REG1A,
RET, RETREG1, RGS12, RHOBTB2, RICTOR, RIMS2, RIOK1, RIPK1, RIPK3, RITA1, RNASEL, RNF168, RNF43, ROCK1, ROR1, ROS1, RPE65, RPL17, RPL36A, RPS25, RPS6KA1, RPS6KA2, RPS6KA3, RTN4R, RUNX1,
RUNX2, RUNX3, S100A1, S100A6, S100B, SAFB, SAMHD1, SARDH, SATB1, SATB2, SCD, SCRIB, SDC1, SDF4, SDHB, SDHD, SDS, SEMA3A, SEMA3C, SEMA6A, SERPINA3, SERPINA5, SERPINB3, SERPINH1, SET,
SETD2, SF3B1, SH3GL2, SHB, SIGIRR, SIRT1, SIRT3, SIRT6, SIX1, SIX3, SKP2, SLAMF7, SLC12A5, SLC16A1, SLC16A3, SLC16A4, SLC22A3, SLC25A3, SLC34A2, SLC3A2, SLC5A5, SLC67A1, SLC9A1, SLIT2, SLIT3,
SLU7, SMAD3, SMAD4, SMARCA1, SMARCA2, SMARCA4, SMARCB1, SMIM10L2A, SMIM10L2B, SMPD1, SMUG1, SNAI2, SNCA, SNCG, SNHG1, SNHG15, SNORD50A, SNORD50B, SOCS1, SOCS3, SOD1, SOD2, SOD3, SOST, SOSTDC1,
SOX10, SOX11, SOX17, SOX2, SOX4, SOX7, SPAG9, SPARC, SPATA2, SPHK1, SPINK1, SPOCK1, SPOP, SPP1, SPRY4, SQSTM1, SRARP, SRC, SRF, SRRM2, SRY, SST, ST6GAL1, STAG1, STAG2,
STAT1, STAT3, STAT5A, STAT5B, STAT6, STIM1, STK11, STMN1, STS, STXBP3, STXBP4, SUFU, SYNE2, TAC1, TACSTD2, TAF8, TAFAZZIN, TAT, TBCC, TBL1XR1, TBX1, TCF12, TCF21, TCF3, TERT,
TET1, TFE3, TFEB, TGFB1, TGFB2, TGFBI, THAS, THBD, THBS1, TIE1, TIMP1, TLE5, TLR1, TLR2, TLR4, TLR9, TMEM238L, TMEM45B, TNC, TNF, TNFAIP1, TNFAIP8, TNFRSF10A, TNFRSF10B, TNFRSF13B,
TNFRSF13C, TNFRSF1A, TNFRSF9, TNFSF10, TNFSF13B, TNS1, TOP1, TOP2A, TP53, TP53BP1, TP53INP1, TP63, TPD52L2, TPI1, TPM3, TRAC, TRAF6, TRAF7, TRAT1, TRAV4, TRBV20OR9-2, TRIB3, TRIM24, TRIM3, TRIM33,
TRIM44, TRIM45, TRPM7, TRPV1, TSC1, TSC2, TSPAN12, TSPO, TSPYL2, TSPYL5, TTK, TUG1, TUSC2, TUSC3, TWIST1, TWSG1, TXN, TXNIP, TXNRD2, TYMS, TYRP1, UBAP2L, UBE2N, UBR5, UCA1,
UCP2, UGT1A1, UGT2B7, UHRF1, UQCRFS1, USP21, USP7, USP8, USP9X, UVRAG, VASH1, VASH2, VASP, VAV2, VCAM1, VDR, VEGFA, VEGFC, VEGFD, VGLL4, VHL, VIM, VPS37A, VTCN1, VTRNA2-1,
WDR74, WDR77, WFDC2, WIF1, WRN, WT1, WWC1, WWTR1, XAF1, XBP1, XIAP, XIST, XPO5, XRCC1, XRCC2, XRRA1, YAP1, YBX1, YES1, YY1, YY1AP1, ZAR1, ZEB1, ZEB2, ZFAS1,
ZFP36, ZFP82, ZHX2, ZIC2, ZKSCAN4, ZMYND10, ZNF331, ZNF410, ZNF654, ZNF750
